# heavy chain disease

Organism: Homo sapiens
Source: Harmonizome dataset DISEASES Text-mining Gene-Disease Association Evidence Scores
Set type: disease
Association: gene-disease associations from automated text-mining of biomedical literature
Measurement: association by text-mining

A hypersensitivity reaction type IV disease that results from a proliferation of cells producing immunoglobulin heavy chains. (Human Disease Ontology, DOID_0060125)

Genes (21):
IGHV1-2 SLC3A2 CD79A PNMT WARS1 NCOA1 WAPL SLC5A8 CD55 CBLIF CD59 CD27 CXCL9 MYD88 PIGA ACTB FUT4 CDR2 NRAS KRAS HRAS
